Organism: Drosophila melanogaster
Source: Gene Ontology annotations
Aspect: biological process
Evidence codes: IEA electronic annotation

Genes annotated directly: involved in, IEA (5):
beg, CG10914, CG11920, CG7488, l(2)10685

GO term: RNA folding
The process of assisting in the covalent and noncovalent assembly of single or multimeric RNAs into the correct tertiary structure.
Identifier: GO:0034337
Parent terms: is a cellular process
